Curated Gene Ontology annotations of one organism
Evidence codes: ISS sequence or structural similarity

extracellular region (cellular component, GO:0005576)
- OPG019 (Growth factor): located in, ISS

host cell cytoplasm (cellular component, GO:0030430)
- OPG088 (Glutaredoxin-2): located in, ISS
- OPG199 (Serine proteinase inhibitor 2): located in, ISS
- OPG045 (Apoptosis regulator OPG045): located in, ISS

host cell mitochondrial outer membrane (cellular component, GO:0044193)
- OPG045: located in, ISS

virion membrane (cellular component, GO:0055036)
- OPG105 (Cell surface-binding protein OPG105): located in, ISS

dUTP diphosphatase activity (molecular function, GO:0004170)
- OPG046 (Deoxyuridine 5'-triphosphate nucleotidohydrolase): enables, ISS

poly(A) RNA polymerase activity (molecular function, GO:1990817)
- OPG063 (Poly(A) polymerase catalytic subunit): enables, ISS

Organism: Rabbitpox virus Utrecht
